nucleosome organization (GO:0034728)
Caenorhabditis elegans, WormEnrichr library Coexpression Predicted GO Biological Process 2018

Set type: genes predicted for the term from their co-expression with genes already linked to it

Genes (42):
- ani-1 (Anillin-like protein 1)
- bub-3 (Mitotic checkpoint protein bub-3)
- cdl-1 (Histone RNA hairpin-binding protein)
- ced-9 (Apoptosis regulator ced-9)
- cyb-1 (G2/mitotic-specific cyclin-B1)
- cyk-4 (Rac GTPase-activating protein 1)
- dpy-26 (Condensin complex subunit dpy-26)
- dpy-28 (Condensin complex subunit 1)
- efl-1 (E2F/DP family winged-helix DNA-binding domain-containing protein)
- hcp-6 (Condensin-2 complex subunit hcp-6)
- hel-1 (Spliceosome RNA helicase DDX39B homolog)
- his-16 (Histone H2A)
- his-38 (Histone H4)
- his-48 (putative histone H2B 4)
- his-67 (Histone H4)
- his-68 (Histone H2A)
- icp-1 (Inner centromere protein ARK-binding domain-containing protein)
- isw-1 (Chromatin-remodeling complex ATPase chain isw-1)
- jmjd-2 (Lysine-specific demethylase 4)
- kle-2 (Condensin-2 complex subunit kle-2)
- let-418 (Protein let-418)
- lin-53 (putative histone-binding protein lin-53)
- lin-65 (ML domain-containing protein;RING-type domain-containing protein;uncharacterized protein)
- mcm-10 (Protein MCM10 homolog)
- mcm-7 (DNA replication licensing factor MCM7)
- npp-8 (Nucleoporin Nup133/Nup155-like C-terminal domain-containing protein;Nucleoporin Nup133/Nup155-like N-terminal domain-containing protein;Nucleoporin_N domain-containing protein)
- nrde-3 (Nuclear RNAi defective-3 protein)
- par-2 (RING-type domain-containing protein)
- pbrm-1 (Bromo domain-containing protein;HMG box domain-containing protein)
- pcn-1 (Proliferating cell nuclear antigen)
- phf-10 (PHD finger protein 10;PHD-type domain-containing protein)
- pig-1 (Maternal embryonic leucine zipper kinase)
- pola-1 (DNA polymerase)
- scc-1 (Sister chromatid cohesion protein 1)
- sdc-1 (C2H2-type domain-containing protein;Zinc finger protein sdc-1)
- skp-1 (mammalian SKIP (Ski interacting protein) homolog)
- T19H12.2 (Acidic leucine-rich nuclear phosphoprotein 32-related protein 2)
- top-2 (DNA topoisomerase 2 top-2)
- ubr-5 (E3 ubiquitin-protein ligase UBR5)
- unc-71 (Disintegrin and metalloproteinase domain-containing protein unc-71)
- ung-1 (Uracil-DNA glycosylase)
- zen-4 (Kinesin-like protein)
